# GO2000378 negative regulation of reactive oxygen species metabolic process

Organism: Mus musculus
Source: miEAA, miRWalk GO mature

microRNAs (6):
- mmu-let-7c-5p
- mmu-miR-136-5p
- mmu-miR-181a-5p
- mmu-miR-30e-5p
- mmu-miR-340-5p
- mmu-miR-34b-5p
